Smad3 (SMAD family member 3) (part 1 of 4)
Mus musculus, TFLink, small- and large-scale evidence

Targets (13381):
1110004F10Rik, 1500011B03Rik, 1600014C23Rik, 1700001O22Rik, 1700003F12Rik, 1700010I14Rik, 1700018B08Rik, 1700020L13Rik, 1700020N01Rik, 1700025C18Rik, 1700029H14Rik, 1700056E22Rik, 1700064H15Rik, 1700109H08Rik, 1810010H24Rik, 1810024B03Rik, 1810062G17Rik, 2010109A12Rik, 2010315B03Rik, 2200002D01Rik, 2210016L21Rik, 2210418O10Rik, 2310009B15Rik, 2310022A10Rik, 2310033P09Rik,
2310057M21Rik, 2310061I04Rik, 2410002F23Rik, 2510039O18Rik, 2610008E11Rik, 2610021A01Rik, 2610318N02Rik, 2700049A03Rik, 2810021J22Rik, 2810408A11Rik, 3110001I22Rik, 3110070M22Rik, 3110082J24Rik, 3300002I08Rik, 4833439L19Rik, 4921504E06Rik, 4930404H24Rik, 4930408O17Rik, 4930503L19Rik, 4930519G04Rik, 4930519P11Rik, 4930523C07Rik, 4930524J08Rik, 4930550C14Rik, 4930558K02Rik,
4930583I09Rik, 4931422A03Rik, 4933406P04Rik, 4933407L21Rik, 4933414I15Rik, 4933415A04Rik, 4933424G06Rik, 4933427D14Rik, 4933430I17Rik, 5730522E02Rik, 5730596B20Rik, 6030452D12Rik, 6430548M08Rik, 6430550D23Rik, 6820408C15Rik, 8030474K03Rik, 9030612E09Rik, 9130008F23Rik, 9130213A22Rik, 9130230L23Rik, 9430015G10Rik, 9430069I07Rik, 9430097D07Rik, 9530068E07Rik, 9930022D16Rik,
A130057D12Rik, A230052G05Rik, A2m, A330017A19Rik, A3galt2, A430033K04Rik, A4galt, A530016L24Rik, A530064D06Rik, A530084C06Rik, A630001G21Rik, A630023A22Rik, A730049H05Rik, A730061H03Rik, A730071L15Rik, A830005F24Rik, A930002H24Rik, A930003A15Rik, A930004D18Rik, A930033H14Rik, AA474408, AA986860, Aaas, Aacs, Aadat,
Aagab, Aak1, Aamdc, Aamp, Aanat, Aar2, Aars1, Aars2, Aarsd1, Aasdh, Aasdhppt, Aatf, Aatk, AB124611, Abat, Abca1, Abca13, Abca14, Abca17, Abca2, Abca3, Abca4, Abca5, Abca6, Abca7,
Abca8b, Abca9, Abcb10, Abcb1a, Abcb1b, Abcb4, Abcb6, Abcb7, Abcb8, Abcb9, Abcc1, Abcc10, Abcc12, Abcc2, Abcc3, Abcc4, Abcc5, Abcc6, Abcc8, Abcc9, Abcd1, Abcd2, Abcd3, Abcd4, Abce1,
Abcf1, Abcf2, Abcf3, Abcg1, Abcg2, Abcg4, Abcg8, Abhd10, Abhd11, Abhd12, Abhd13, Abhd14a, Abhd14b, Abhd15, Abhd16a, Abhd17a, Abhd17b, Abhd17c, Abhd18, Abhd2, Abhd3, Abhd4, Abhd5, Abhd6, Abhd8,
Abi1, Abi2, Abi3, Abitram, Abl1, Abl2, Ablim1, Ablim2, Abr, Abracl, Abraxas1, Abraxas2, Abt1, Abtb1, Abtb2, Abtb3, Acaa1a, Acaa1b, Acaa2, Acaca, Acacb, Acad10, Acad11, Acad12, Acad8,
Acad9, Acadl, Acadm, Acads, Acadsb, Acadvl, Acan, Acap1, Acap2, Acap3, Acat1, Acat2, Acat3, Acbd3, Acbd4, Acbd5, Acbd6, Accs, Acd, Acer2, Acer3, Ache, Acin1, Ackr3, Ackr4,
Ackr5, Acly, Aco1, Aco2, Acod1, Acot1, Acot11, Acot13, Acot2, Acot4, Acot7, Acot8, Acot9, Acox1, Acox2, Acox3, Acoxl, Acp1, Acp2, Acp5, Acp6, Acrbp, Acsf2, Acsl1, Acsl3,
Acsl4, Acsl6, Acsm3, Acss1, Acss2, Acta2, Actb, Actg1, Actl6a, Actl6b, Actn1, Actn2, Actn3, Actn4, Actr10, Actr1a, Actr1b, Actr2, Actr3, Actr3b, Actr5, Actr6, Actr8, Acvr1, Acvr1b,
Acvr2a, Acvr2b, Acvrl1, Acy1, Acy3, Acyp1, Ada, Adam10, Adam11, Adam15, Adam17, Adam19, Adam2, Adam22, Adam3, Adam32, Adam33, Adam5, Adam8, Adam9, Adamts1, Adamts10, Adamts14, Adamts15, Adamts17,
Adamts18, Adamts2, Adamts3, Adamts4, Adamts5, Adamts6, Adamts7, Adamts8, Adamts9, Adamtsl1, Adamtsl2, Adamtsl3, Adamtsl4, Adamtsl5, Adap1, Adap2, Adar, Adarb1, Adat1, Adat3, Adck1, Adck2, Adck5, Adcy1, Adcy3,
Adcy4, Adcy7, Adcy8, Adcy9, Add1, Add3, Adgb, Adgra1, Adgra2, Adgra3, Adgrb1, Adgrb3, Adgre1, Adgre4, Adgre5, Adgrf3, Adgrg1, Adgrg2, Adgrg5, Adgrg6, Adgrl1, Adgrl2, Adgrl3, Adgrv1, Adh5,
Adi1, Adipor1, Adipor2, Adk, Adm, Adnp, Adnp2, Ado, Adora2b, Adora3, Adpgk, Adprh, Adprm, Adprs, Adra1a, Adra1b, Adra2b, Adrb1, Adrb2, Adrm1, Adsl, Adss1, Adss2, Aebp1, Aebp2,
Aen, Afap1, Afap1l1, Afap1l2, Afdn, Aff1, Aff4, Afg1l, Afg2a, Afg3l1, Afg3l2, Afmid, Aftph, Aga, Agap1, Agap3, Agbl3, Agbl4, Agbl5, Ager, Agfg1, Agfg2, Aggf1, Agk, Agl,
Agmo, Ago1, Ago2, Ago3, Agpat1, Agpat2, Agpat3, Agpat4, Agpat5, Agps, Agrn, Agtpbp1, Agtr1b, Agtrap, Ahctf1, Ahcy, Ahcyl1, Ahcyl2, Ahdc1, Ahi1, Ahnak, Ahnak2, Ahsa1, Ahsa2, AI854703,
AI987944, Aicda, Aida, Aif1, Aif1l, Aifm1, Aifm2, Aig1, Aim2, Aimp1, Aimp2, Aip, Aire, Airim, Ajm1, Ajuba, Ak1, Ak3, Ak4, Ak6, Ak7, Ak8, Ak9, Akain1, Akap1,
Akap10, Akap11, Akap12, Akap13, Akap5, Akap6, Akap7, Akap8, Akap8l, Akap9, Akip1, Akirin1, Akirin2, Akna, Aknad1, Akr1a1, Akr1b1, Akr1b10, Akr1b8, Akr1c14, Akr1e1, Akr7a5, Akt1, Akt1s1, Akt2,
Akt3, Aktip, Alad, Alas1, Alcam, Aldh16a1, Aldh18a1, Aldh1a3, Aldh1b1, Aldh1l1, Aldh2, Aldh3a2, Aldh3b1, Aldh3b2, Aldh4a1, Aldh6a1, Aldh7a1, Aldh9a1, Aldoa, Aldoc, Alg1, Alg10, Alg11, Alg12, Alg13,
Alg14, Alg2, Alg3, Alg5, Alg6, Alg8, Alg9, Alkbh1, Alkbh2, Alkbh3, Alkbh4, Alkbh5, Alkbh6, Alkbh7, Alkbh8, Alms1, Alox5, Alox5ap, Aloxe3, Alpk1, Alpk3, Alpl, Als2, Als2cl, Alyref,
Alyref2, Amacr, Ambra1, Amd1, Amdhd1, Amdhd2, Amer1, Amer2, Amer3, Amfr, Amhr2, Amigo3, Ammecr1, Ammecr1l, Amn1, Amot, Amotl1, Amotl2, Ampd1, Ampd2, Ampd3, Amph, Amt, Amz1, Amz2,
Anapc1, Anapc10, Anapc11, Anapc13, Anapc15, Anapc16, Anapc2, Anapc4, Anapc5, Anapc7, Ang, Angel1, Angel2, Angpt1, Angpt2, Angptl1, Angptl2, Angptl3, Angptl4, Angptl8, Ank, Ank1, Ank2, Ank3, Ankdd1b,
Ankef1, Ankfy1, Ankhd1, Ankib1, Ankle1, Ankle2, Ankmy1, Ankmy2, Ankra2, Ankrd1, Ankrd10, Ankrd12, Ankrd13a, Ankrd13b, Ankrd13c, Ankrd13d, Ankrd16, Ankrd17, Ankrd2, Ankrd23, Ankrd24, Ankrd26, Ankrd27, Ankrd28, Ankrd29,
Ankrd33b, Ankrd34a, Ankrd34b, Ankrd34c, Ankrd35, Ankrd37, Ankrd39, Ankrd40, Ankrd42, Ankrd44, Ankrd46, Ankrd50, Ankrd52, Ankrd53, Ankrd54, Ankrd6, Ankrd63, Ankrd68, Ankrd9, Anks1, Anks1b, Anks3, Anks6, Ankzf1, Anln,
Ano1, Ano10, Ano4, Ano5, Ano6, Ano7, Ano8, Anp32a, Anp32b, Anp32e, Anpep, Antkmt, Antxr2, Anxa1, Anxa11, Anxa2, Anxa3, Anxa4, Anxa5, Anxa6, Anxa9, Aoah, Aoc2, Aox1, Ap1ar,
Ap1b1, Ap1g1, Ap1g2, Ap1m1, Ap1s1, Ap1s2, Ap1s3, Ap2a1, Ap2a2, Ap2b1, Ap2m1, Ap2s1, Ap3b1, Ap3d1, Ap3m1, Ap3m2, Ap3s1, Ap3s2, Ap4b1, Ap4e1, Ap4m1, Ap5b1, Ap5m1, Ap5s1, Ap5z1,
Apaf1, Apba1, Apba2, Apba3, Apbb1, Apbb1ip, Apbb2, Apbb3, Apc, Apc2, Apcdd1, Apeh, Apela, Apex1, Apex2, Aph1a, Aph1b, Aph1c, Api5, Apip, Aplf, Aplp1, Aplp2, Apmap, Apob,
Apobec1, Apobec3, Apobr, Apoc1, Apoc2, Apod, Apoe, Apol6, Apold1, Apoo, Apool, App, Appbp2, Appl1, Appl2, Aprt, Aptx, Aqp1, Aqp3, Aqp5, Aqp7, Aqp9, Aqr, Araf, Arap1,
Arap2, Arap3, Arb2a, Arc, Arcn1, Areg, Arel1, Arf1, Arf2, Arf3, Arf4, Arf5, Arf6, Arfgap1, Arfgap2, Arfgap3, Arfgef1, Arfgef2, Arfip1, Arfip2, Arfrp1, Arg1, Arg2, Arglu1, Arhgap1,
Arhgap10, Arhgap11a, Arhgap12, Arhgap15, Arhgap17, Arhgap18, Arhgap19, Arhgap20, Arhgap21, Arhgap22, Arhgap23, Arhgap24, Arhgap25, Arhgap26, Arhgap27, Arhgap28, Arhgap29, Arhgap30, Arhgap31, Arhgap32, Arhgap33, Arhgap35, Arhgap39, Arhgap4, Arhgap42,
Arhgap44, Arhgap45, Arhgap8, Arhgap9, Arhgdia, Arhgdib, Arhgef1, Arhgef10, Arhgef10l, Arhgef11, Arhgef12, Arhgef16, Arhgef17, Arhgef18, Arhgef19, Arhgef2, Arhgef25, Arhgef26, Arhgef28, Arhgef37, Arhgef39, Arhgef4, Arhgef40, Arhgef5, Arhgef6,
Arhgef7, Arhgef9, Arid1a, Arid1b, Arid2, Arid3a, Arid3b, Arid3c, Arid4a, Arid4b, Arid5a, Arid5b, Arih1, Arih2, Ark2c, Ark2n, Arl1, Arl10, Arl11, Arl13b, Arl14ep, Arl15, Arl16, Arl2, Arl2bp,
Arl3, Arl4a, Arl4c, Arl4d, Arl5a, Arl5b, Arl6, Arl6ip1, Arl6ip4, Arl6ip5, Arl6ip6, Arl8a, Arl8b, Armc1, Armc10, Armc2, Armc5, Armc6, Armc7, Armc8, Armc9, Armcx1, Armcx2, Armcx3, Armcx4,
Armcx5, Armcx6, Armh1, Armh3, Armh4, Arnt, Arnt2, Arpc1a, Arpc1b, Arpc2, Arpc3, Arpc4, Arpc5, Arpc5l, Arpin, Arpp19, Arrb1, Arrb2, Arrdc1, Arrdc2, Arrdc3, Arrdc4, Arrdc5, Arsa, Arsb,
Arsg, Arsi, Arsk, Art1, Art3, Art4, Art5, Artn, Arv1, Arvcf, Arx, Asah1, Asap1, Asap2, Asap3, Asb1, Asb13, Asb15, Asb2, Asb3, Asb6, Asb7, Asb8, Ascc1, Ascc2,
Ascc3, Ascl2, Ascl4, Asf1a, Asf1b, Asgr2, Ash1l, Ash2l, Asic1, Asic3, Asl, Asns, Asnsd1, Aspa, Aspdh, Asph, Asphd1, Asphd2, Aspm, Aspscr1, Asrgl1, Ass1, Aste1, Asxl1, Asxl2,
Asxl3, Atad1, Atad2, Atad2b, Atad3a, Atad5, Atat1, Ate1, Atf1, Atf2, Atf3, Atf4, Atf5, Atf6, Atf6b, Atf7, Atf7ip, Atf7ip2, Atg10, Atg101, Atg12, Atg13, Atg14, Atg16l1, Atg16l2,
Atg2a, Atg2b, Atg3, Atg4a, Atg4b, Atg4c, Atg4d, Atg5, Atg7, Atg9a, Atg9b, Atic, Atl1, Atl2, Atl3, Atm, Atmin, Atn1, Atoh1, Atoh7, Atoh8, Atosa, Atosb, Atox1, Atp10a,
Atp10d, Atp11a, Atp11b, Atp11c, Atp13a1, Atp13a2, Atp13a3, Atp1a1, Atp1a2, Atp1a3, Atp1b1, Atp1b2, Atp1b3, Atp23, Atp2a2, Atp2b1, Atp2b4, Atp2c1, Atp4a, Atp5f1a, Atp5f1b, Atp5f1c, Atp5f1d, Atp5f1e, Atp5if1,
Atp5mc1, Atp5mc2, Atp5mc3, Atp5me, Atp5mf, Atp5mg, Atp5mj, Atp5mk, Atp5pb, Atp5pd, Atp5pf, Atp5po, Atp6ap1, Atp6ap2, Atp6v0a1, Atp6v0a2, Atp6v0a4, Atp6v0b, Atp6v0c, Atp6v0d1, Atp6v0d2, Atp6v0e, Atp6v1a, Atp6v1b2, Atp6v1c1,
Atp6v1d, Atp6v1e1, Atp6v1f, Atp6v1g1, Atp6v1g2, Atp6v1h, Atp7a, Atp7b, Atp8a1, Atp8b1, Atp8b2, Atp8b3, Atp8b4, Atp9a, Atp9b, Atpaf1, Atpaf2, Atpsckmt, Atr, Atraid, Atrip, Atrn, Atrnl1, Atrx, Atxn1,
Atxn10, Atxn1l, Atxn2, Atxn2l, Atxn3, Atxn7, Atxn7l1, Atxn7l2, Atxn7l3, Atxn7l3b, AU040320, AU041133, Auh, Aunip, Aup1, Aurka, Aurkaip1, Aurkb, Auts2, Avil, Avl9, Avpi1, Avpr1a, AW146154, AW554918,
Axdnd1, Axin1, Axin2, Axl, AY074887, Azi2, Azin1, Azin2, B230104I21Rik, B230217C12Rik, B230307C23Rik, B2m, B3galnt1, B3galnt2, B3galt1, B3galt4, B3galt5, B3galt6, B3gat2, B3gat3, B3glct, B3gnt2, B3gnt5, B3gnt7, B3gnt8,
B3gnt9, B4galnt1, B4galnt3, B4galnt4, B4galt1, B4galt2, B4galt3, B4galt4, B4galt5, B4galt6, B4galt7, B4gat1, B930094E09Rik, B9d1, B9d2, Baalc, Babam1, Babam2, Bacc1, Bace1, Bach1, Bach2, Bad, Bag1, Bag2,
Bag3, Bag4, Bag5, Bag6, Bahcc1, Bahd1, Baiap2, Baiap2l1, Baiap2l2, Baiap3, Bak1, Bambi, Banf1, Bank1, Banp, Bap1, Bard1, Barhl1, Barx1, Basp1, Bax, Baz1a, Baz1b, Baz2a, Baz2b,
BB014433, Bbc3, Bbip1, Bbof1, Bbox1, Bbs1, Bbs10, Bbs12, Bbs2, Bbs4, Bbs5, Bbs7, Bbs9, Bbx, BC024978, BC025920, BC029722, BC034090, BC035044, BC048562, BC049762, BC106179, BC147527, Bcam, Bcan,
Bcap29, Bcap31, Bcar1, Bcar3, Bcas1, Bcas2, Bcas3, Bcat1, Bcat2, Bccip, Bcdin3d, Bche, Bckdha, Bckdhb, Bckdk, Bcl10, Bcl11a, Bcl11b, Bcl2, Bcl2a1b, Bcl2a1c, Bcl2a1d, Bcl2l1, Bcl2l11, Bcl2l12,
Bcl2l13, Bcl2l2, Bcl3, Bcl6, Bcl7a, Bcl7b, Bcl7c, Bcl9, Bcl9l, Bclaf1, Bclaf3, Bcor, Bcorl1, Bcr, Bcs1l, Bdh2, Bdkrb1, Bdkrb2, Bdnf, Bdp1, Becn1, Bend4, Bend5, Bend6, Bend7,
Best1, Bet1, Bet1l, Bfar, Bfsp1, Bfsp2, Bhlha15, Bhlhb9, Bhlhe40, Bhlhe41, Bicc1, Bicd1, Bicd2, Bicdl1, Bicdl2, Bin1, Bin2, Bin3, Birc2, Birc3, Birc5, Birc6, Birc7, Bivm, Blcap,
Blm, Blmh, Blnk, Bloc1s1, Bloc1s2, Bloc1s3, Bloc1s4, Bloc1s5, Bloc1s6, Bltp1, Bltp3a, Bltp3b, Blvra, Blvrb, Blzf1, Bmal1, Bmal2, Bmf, Bmi1, Bmp1, Bmp2k, Bmp4, Bmp6, Bmp8a, Bmp8b,
Bmper, Bmpr1a, Bmpr1b, Bmpr2, Bms1, Bmyc, Bnc2, Bnip1, Bnip2, Bnip3, Bnip3l, Boc, Bod1, Bod1l, Bok, Bola1, Bola2, Bola3, Boll, Bop1, Bora, Borcs5, Borcs6, Borcs7, Borcs8,
Bpgm, Bphl, Bpifb5, Bpifc, Bpnt1, Bpnt2, Bptf, Braf, Brap, Brat1, Brca1, Brca2, Brcc3, Brd1, Brd10, Brd2, Brd3, Brd4, Brd7, Brd8, Brd9, Brdt, Brf1, Brf2, Bri3,
Bri3bp, Brinp1, Brip1, Brix1, Brk1, Brme1, Brms1, Brms1l, Brox, Brpf1, Brpf3, Brsk1, Brsk2, Brwd1, Brwd3, Bscl2, Bsdc1, Bsg, Bsn, Bspry, Bst1, Bst2, Btaf1, Btbd1, Btbd10,
Btbd17, Btbd19, Btbd2, Btbd3, Btbd6, Btbd7, Btbd8, Btbd9, Btc, Btd, Btf3, Btf3l4, Btg1, Btg2, Btg3, Btk, Btla, Btrc, Bub1, Bub1b, Bub3, Bud13, Bud23, Bud31, Bysl,
Bzw1, Bzw2, C130032M10Rik, C130050O18Rik, C130073F10Rik, C1d, C1galt1, C1galt1c1, C1qa, C1qb, C1qbp, C1qc, C1ql1, C1ql4, C1qtnf1, C1qtnf12, C1qtnf4, C1qtnf5, C1qtnf6, C1rl, C1s1, C2, C2cd2, C2cd2l, C2cd3,
C2cd4b, C2cd4c, C2cd4d, C2cd5, C3, C3ar1, C4b, C4bp, C5ar1, C5ar2, C730034F03Rik, C8g, Ca10, Ca11, Ca13, Ca14, Ca2, Ca3, Ca4, Ca5a, Ca5b, Ca7, Ca9, Caap1, Cab39,
Cab39l, Cabcoco1, Cabin1, Cables1, Cables2, Cabp1, Cabyr, Cacfd1, Cachd1, Cacna1a, Cacna1b, Cacna1c, Cacna1h, Cacna1i, Cacna2d1, Cacna2d2, Cacna2d3, Cacnb1, Cacnb2, Cacnb3, Cacnb4, Cacng3, Cacng4, Cacng5, Cactin,
Cacul1, Cacybp, Cad, Cadm1, Cadm2, Cadm4, Cadps, Cadps2, Cage1, Calb1, Calb2, Calca, Calcoco1, Calcr, Calcrl, Cald1, Calhm2, Calhm5, Calhm6, Calm1, Calm2, Calm3, Calml4, Caln1, Calr,
Calr3, Calr4, Calu, Camk1, Camk1d, Camk1g, Camk2a, Camk2b, Camk2d, Camk2g, Camk2n1, Camk2n2, Camkk1, Camkk2, Camkmt, Camkv, Caml, Camp, Camsap1, Camsap2, Camta1, Camta2, Cand1, Cant1, Canx,
Cap1, Cap2, Capn1, Capn10, Capn12, Capn15, Capn2, Capn3, Capn5, Capn7, Capn8, Capns1, Caprin1, Caprin2, Caps2, Capza1, Capza2, Capzb, Card10, Card19, Card6, Card9, Carf, Carhsp1, Carinh,
Carm1, Carmil1, Carnmt1, Cars1, Cars2, Cartpt, Casc3, Casd1, Cask, Caskin1, Caskin2, Casp1, Casp12, Casp2, Casp3, Casp4, Casp6, Casp7, Casp8, Casp8ap2, Casp9, Casq1, Casq2, Casr, Cass4,
Cast, Castor1, Castor2, Cat, Catip, Catsper2, Catspere2, Catsperg1, Cav1, Cav2, Cavin1, Cavin3, Cbarp, Cbfa2t2, Cbfb, Cbl, Cblb, Cbll1, Cbln1, Cbln2, Cbln3, Cbr1, Cbr3, Cbr4, Cbs,
Cbx1, Cbx2, Cbx4, Cbx5, Cbx6, Cbx8, Cby1, Cc2d1a, Cc2d1b, Cc2d2a, Ccar1, Ccar2, Ccdc102a, Ccdc106, Ccdc107, Ccdc112, Ccdc117, Ccdc12, Ccdc122, Ccdc124, Ccdc126, Ccdc127, Ccdc13, Ccdc134, Ccdc136,
Ccdc137, Ccdc138, Ccdc14, Ccdc146, Ccdc148, Ccdc15, Ccdc150, Ccdc157, Ccdc159, Ccdc160, Ccdc162, Ccdc163, Ccdc167, Ccdc169, Ccdc17, Ccdc171, Ccdc174, Ccdc177, Ccdc18, Ccdc180, Ccdc181, Ccdc184, Ccdc186, Ccdc191, Ccdc192,
Ccdc24, Ccdc25, Ccdc28a, Ccdc28b, Ccdc3, Ccdc30, Ccdc32, Ccdc34, Ccdc38, Ccdc39, Ccdc40, Ccdc43, Ccdc47, Ccdc50, Ccdc51, Ccdc57, Ccdc59, Ccdc6, Ccdc60, Ccdc61, Ccdc62, Ccdc63, Ccdc66, Ccdc68, Ccdc71,
Ccdc73, Ccdc74a, Ccdc77, Ccdc78, Ccdc80, Ccdc82, Ccdc85a, Ccdc85b, Ccdc85c, Ccdc86, Ccdc87, Ccdc88a, Ccdc88b, Ccdc88c, Ccdc89, Ccdc9, Ccdc90b, Ccdc91, Ccdc92, Ccdc92b, Ccdc93, Ccdc97, Ccdc9b, Cchcr1, Ccl12,
Ccl2, Ccl24, Ccl25, Ccl3, Ccl4, Ccl6, Ccl7, Ccl9, Ccm2, Ccn1, Ccn2, Ccn3, Ccn4, Ccna1, Ccna2, Ccnb1, Ccnb1ip1, Ccnb2, Ccnc, Ccnd1, Ccnd2, Ccnd3, Ccndbp1, Ccne1, Ccne2,
Ccnf, Ccng1, Ccng2, Ccnh, Ccni, Ccnj, Ccnjl, Ccnk, Ccnl1, Ccnl2, Ccno, Ccnq, Ccnt1, Ccnt2, Ccny, Ccnyl1, Ccp110, Ccpg1, Ccr1, Ccr10, Ccr3, Ccr4, Ccr5, Ccs, Ccsap,
Ccser1, Ccser2, Cct2, Cct3, Cct4, Cct5, Cct6b, Cct7, Cct8, Ccz1, Cd109, Cd14, Cd151, Cd160, Cd164, Cd164l2, Cd180, Cd1d1, Cd200, Cd200r4, Cd244a, Cd248, Cd24a, Cd274, Cd28,
Cd2ap, Cd2bp2, Cd300a, Cd300c, Cd300e, Cd300lb, Cd300ld, Cd300ld3, Cd300lf, Cd302, Cd33, Cd34, Cd36, Cd37, Cd40, Cd44, Cd46, Cd47, Cd5, Cd52, Cd53, Cd59a, Cd63, Cd68, Cd69,
Cd70, Cd72, Cd74, Cd79b, Cd80, Cd81, Cd82, Cd83, Cd84, Cd93, Cd99l2, Cda, Cdadc1, Cdan1, Cdc123, Cdc14a, Cdc14b, Cdc16, Cdc20, Cdc23, Cdc25a, Cdc25b, Cdc25c, Cdc26, Cdc27,
Cdc34, Cdc37, Cdc37l1, Cdc40, Cdc42, Cdc42bpa, Cdc42bpb, Cdc42bpg, Cdc42ep1, Cdc42ep2, Cdc42ep3, Cdc42ep4, Cdc42ep5, Cdc42se1, Cdc42se2, Cdc45, Cdc50a, Cdc50b, Cdc5l, Cdc6, Cdc7, Cdc73, Cdca2, Cdca3, Cdca4,
Cdca5, Cdca7, Cdca7l, Cdca8, Cdcp1, Cdh1, Cdh10, Cdh11, Cdh19, Cdh2, Cdh20, Cdh22, Cdh23, Cdh24, Cdh3, Cdh4, Cdh6, Cdhr1, Cdhr2, Cdin1, Cdip1, Cdipt, Cdiptos, Cdk1, Cdk10,
Cdk11b, Cdk12, Cdk13, Cdk14, Cdk15, Cdk16, Cdk17, Cdk18, Cdk19, Cdk2, Cdk20, Cdk2ap1, Cdk2ap2, Cdk4, Cdk5, Cdk5r1, Cdk5r2, Cdk5rap1, Cdk5rap2, Cdk5rap3, Cdk6, Cdk7, Cdk8, Cdk9, Cdkal1,
Cdkl1, Cdkl2, Cdkl3, Cdkl4, Cdkl5, Cdkn1a, Cdkn1b, Cdkn1c, Cdkn2a, Cdkn2aip, Cdkn2b, Cdkn2c, Cdkn2d, Cdkn3, Cdnf, Cdo1, Cdon, Cdpf1, Cdr2, Cdr2l, Cds1, Cds2, Cdt1, Cdv3, Cdx1,
Cdyl, Cdyl2, Cebpa, Cebpb, Cebpd, Cebpg, Cebpz, Cebpzos, Cecr2, Cela2a, Celf1, Celf2, Celf3, Celf4, Celf5, Celf6, Celsr2, Celsr3, Cemip, Cemip2, Cenatac, Cend1, Cenpa, Cenpb, Cenpc1,
Cenpe, Cenpf, Cenph, Cenpi, Cenpk, Cenpl, Cenpn, Cenpo, Cenpp, Cenpq, Cenps, Cenpt, Cenpu, Cenpv, Cenpw, Cenpx, Cep104, Cep112, Cep120, Cep126, Cep128, Cep131, Cep135, Cep152, Cep162,
Cep164, Cep170, Cep170b, Cep19, Cep192, Cep20, Cep250, Cep290, Cep295, Cep295nl, Cep350, Cep41, Cep44, Cep55, Cep57, Cep57l1, Cep63, Cep68, Cep70, Cep72, Cep76, Cep78, Cep83, Cep85, Cep85l,
Cep89, Cep95, Cep97, Cept1, Cercam, Cerkl, Cers1, Cers2, Cers4, Cers5, Cers6, Cert1, Cetn2, Cetn3, Cetn4, Cfap100, Cfap119, Cfap126, Cfap157, Cfap161, Cfap184, Cfap20, Cfap206, Cfap20dc, Cfap210,
Cfap221, Cfap251, Cfap263, Cfap298, Cfap299, Cfap300, Cfap36, Cfap410, Cfap44, Cfap45, Cfap46, Cfap52, Cfap53, Cfap54, Cfap57, Cfap58, Cfap61, Cfap69, Cfap70, Cfap74, Cfap77, Cfap91, Cfap97, Cfap97d1, Cfap97d2,
Cfdp1, Cfh, Cfi, Cfl1, Cfl2, Cflar, Cfp, Cgas, Cggbp1, Cgn, Cgnl1, Cgref1, Cgrrf1, Ch25h, Chac1, Chac2, Chad, Chadl, Chaf1a, Chaf1b, Champ1, Chchd1, Chchd2, Chchd2l2, Chchd3,
Chchd4, Chchd5, Chchd6, Chchd7, Chd1, Chd1l, Chd2, Chd3, Chd4, Chd6, Chd7, Chd8, Chd9, Chdh, Chek1, Chek2, Cherp, Chfr, Chi3l1, Chic1, Chic2, Chid1, Chka, Chkb, Chm,
Chmp1a, Chmp1b2, Chmp2a, Chmp2b, Chmp3, Chmp4b, Chmp4c, Chmp5, Chmp6, Chmp7, Chn1, Chn2, Chordc1, Chp1, Chpf, Chpf2, Chpt1, Chrac1, Chrd, Chrdl1, Chrdl2, Chrna1, Chrna4, Chrna7, Chrna9,
Chrnb1, Chrnb2, Chrnb4, Chrnd, Chst10, Chst11, Chst12, Chst14, Chst15, Chst2, Chst4, Chst5, Chst8, Chsy1, Chsy3, Chtf18, Chtf8, Chtop, Chuk, Churc1, Ciao1, Ciao2a, Ciao2b, Ciao3, Ciapin1,
Ciart, Cib1, Cib2, Cibar1, Cibar2, Cic, Cidea, Cideb, Ciita, Cilk1, Cimap1c, Cimip2a, Cimip2b, Cimip3, Cimip5, Cinp, Cip2a, Cipc, Cirbp, Cirsr, Cisd1, Cisd2, Cisd3, Cish, Cit,
Cited1, Cited2, Cited4, Ciz1, Ckap2, Ckap2l, Ckap4, Ckap5, Ckb, Cklf, Ckm, Ckmt1, Cks1b, Cks2, Clasp1, Clasrp, Clba1, Clca3a2, Clca4b, Clcc1, Clcf1, Clcn2, Clcn3, Clcn4, Clcn5,
Clcn6, Clcn7, Clcnkb, Cldn10, Cldn11, Cldn12, Cldn15, Cldn23, Cldn3, Cldn34c1, Cldn4, Cldn6, Cldn9, Cldnd1, Clec12a, Clec16a, Clec1b, Clec2d, Clec2l, Clec4a1, Clec4a2, Clec4a3, Clec4a4, Clec4b1, Clec4e,
Clec4g, Clec4n, Clec7a, Clec9a, Clhc1, Clic1, Clic3, Clic4, Clic5, Clic6, Clint1, Clip1, Clip2, Clip3, Clip4, Clk1, Clk2, Clk3, Clk4, Cln3, Cln5, Cln6, Cln8, Clns1a, Clock,
Clp1, Clpb, Clpp, Clptm1, Clptm1l, Clpx, Clspn, Clstn2, Clstn3, Clta, Cltb, Cltc, Clu, Cluh, Clvs2, Clybl, Cmah, Cmas, Cmbl, Cmc1, Cmc2, Cmc4, Cmip, Cmklr1, Cmklr2,
Cmpk1, Cmpk2, Cmss1, Cmtm3, Cmtm4, Cmtm6, Cmtm7, Cmtm8, Cmtr1, Cmtr2, Cmya5, CN725425, Cnbd2, Cnbp, Cndp2, Cnep1r1, Cnga3, Cngb1, Cnih2, Cnih3, Cnih4, Cnksr1, Cnksr3, Cnn1, Cnn3,
Cnnm1, Cnnm2, Cnnm3, Cnnm4, Cnot1, Cnot10, Cnot11, Cnot12, Cnot2, Cnot3, Cnot4, Cnot6, Cnot6l, Cnot7, Cnot8, Cnot9, Cnp, Cnppd1, Cnpy1, Cnpy2, Cnpy3, Cnpy4, Cnr1, Cnr2, Cnst,
Cntd1, Cntfr, Cntln, Cntn2, Cntn6, Cntnap5b, Cntrl, Cntrob, Coa3, Coa4, Coa5, Coa6, Coa7, Coa8, Coasy, Cobll1, Cog1, Cog2, Cog3, Cog4, Cog5, Cog6, Cog7, Cog8, Coil,
Col11a1, Col11a2, Col12a1, Col13a1, Col15a1, Col16a1, Col18a1, Col1a1, Col1a2, Col20a1, Col22a1, Col24a1, Col25a1, Col26a1, Col27a1, Col28a1, Col2a1, Col3a1, Col4a1, Col4a2, Col5a1, Col5a3, Col6a1, Col6a2, Col6a5,
Col7a1, Col8a1, Col8a2, Col9a3, Colec12, Colgalt1, Commd1, Commd10, Commd1b, Commd2, Commd3, Commd4, Commd5, Commd6, Commd7, Commd8, Commd9, Comt, Comtd1, Cop1, Copa, Copb1, Copb2, Cope, Copg1,
Copg2, Coprs, Cops2, Cops3, Cops4, Cops5, Cops6, Cops7a, Cops7b, Cops8, Cops9, Copz1, Copz2, Coq10a, Coq10b, Coq2, Coq3, Coq4, Coq5, Coq6, Coq7, Coq8a, Coq8b, Coq9, Coro1a,
Coro1b, Coro1c, Coro2a, Coro2b, Coro6, Coro7, Cotl1, Cox10, Cox11, Cox14, Cox15, Cox16, Cox17, Cox18, Cox19, Cox20, Cox4i1, Cox4i2, Cox5a, Cox5b, Cox5b-ps, Cox6a1, Cox6b1, Cox6b2, Cox6c,
Cox7a1, Cox7a2, Cox7a2l, Cox7b, Cox7c, Cox8a, Coxfa4, Cp, Cpa6, Cpap, Cpd, Cpe, Cpeb1, Cpeb2, Cpeb3, Cpeb4, Cped1, Cplane1, Cplane2, Cplx1, Cpm, Cpne1, Cpne2, Cpne3, Cpne4,
Cpne7, Cpne8, Cpox, Cpped1, Cpq, Cpsf1, Cpsf2, Cpsf3, Cpsf4, Cpsf4l, Cpsf6, Cpsf7, Cpt1a, Cpt1b, Cpt1c, Cpt2, Cptp, Cpz, Cr1l, Cr2, Crabp1, Cracdl, Cracr2a, Cracr2b, Cradd,
Cramp1, Crat, Crb2, Crb3, Crbn, Crcp, Creb1, Creb3, Creb3l2, Creb3l4, Creb5, Crebl2, Crebrf, Crebzf, Creg1, Creg2, Creld1, Creld2, Crem, Crhr1, Crhr2, Crim1, Crip1, Crip2, Cript,
Cripto, Crispld2, Crk, Crkl, Crlf2, Crlf3, Crls1, Crmp1, Crnkl1, Crocc, Crot, Crppa, Crtac1, Crtap, Crtc1, Crtc2, Crtc3, Cry1, Cry2, Crybb1, Crybb3, Crybg1, Crybg2, Crygn, Cryl1,
Cryz, Cryzl1, Cryzl2, Cs, Csdc2, Csde1, Cse1l, Csf1, Csf1r, Csf2rb, Csf2rb2, Csf3r, Csgalnact1, Csgalnact2, Csk, Csmd2, Csnk1a1, Csnk1d, Csnk1e, Csnk1g1, Csnk1g2, Csnk1g3, Csnk2a1, Csnk2a2, Csnk2b,
Cspg4, Cspg4b, Cspg5, Cspp1, Csrnp1, Csrnp2, Csrnp3, Csrp1, Csrp2, Cst3, Cstad, Cstb, Cstdc2, Cstf1, Cstf2, Cstf2t, Cstf3, Ctbp1, Ctbp2, Ctbs, Ctc1, Ctcf, Ctdnep1, Ctdp1, Ctdsp1,
Ctdsp2, Ctdspl, Ctdspl2, Ctf1, Cth, Cthrc1, Ctif, Ctla2a, Ctla2b, Ctnna1, Ctnna2, Ctnna3, Ctnnal1, Ctnnb1, Ctnnbip1, Ctnnbl1, Ctnnd1, Ctnnd2, Ctps1, Ctps2, Ctr9, Ctrc, Ctrl, Ctsa, Ctsb,
Ctsc, Ctsd, Ctsf, Ctsh, Ctsk, Ctsl, Ctso, Ctss, Ctsw, Ctsz, Cttn, Cttnbp2, Cttnbp2nl, Ctu1, Ctu2, Ctxn1, Ctxnd1, Cuedc1, Cuedc2, Cul2, Cul3, Cul4a, Cul4b, Cul5, Cul7,
Cul9, Cuta, Cutc, Cux1, Cux2, Cwc15, Cwc22, Cwc25, Cwc27, Cwf19l1, Cwf19l2, Cx3cl1, Cx3cr1, Cxadr, Cxcl1, Cxcl10, Cxcl16, Cxcl2, Cxcl5, Cxcr2, Cxcr3, Cxcr4, Cxcr5, Cxxc1, Cxxc4,
Cxxc5, Cyb561, Cyb561a3, Cyb561d1, Cyb561d2, Cyb5a, Cyb5b, Cyb5d1, Cyb5d2, Cyb5r1, Cyb5r2, Cyb5r4, Cyb5rl, Cyba, Cybb, Cybc1, Cyc1, Cycs, Cyfip1, Cyfip2, Cyhr1, Cyld, Cyp11a1, Cyp1b1, Cyp20a1,
Cyp24a1, Cyp27a1, Cyp27b1, Cyp2ab1, Cyp2j6, Cyp2j9, Cyp2s1, Cyp2t4, Cyp2u1, Cyp39a1, Cyp46a1, Cyp4f13, Cyp4f14, Cyp4f16, Cyp4f17, Cyp4v3, Cyp51, Cyp7b1, Cyren, Cyria, Cyrib, Cys1, Cysrt1, Cystm1, Cyth1,
Cyth2, Cyth3, Cyth4, Cytip, Czib, D130043K22Rik, D16Ertd472e, D17H6S53E, D2hgdh, D330020A13Rik, D3Ertd751e, D430019H16Rik, D430041D05Rik, D5Ertd579e, D630036H23Rik, D630044L22Rik, D630045J12Rik, D7Ertd443e, D8Ertd738e, D930048N14Rik, Daam1, Dab1, Dab2, Dab2ip, Dact1,
Dact2, Dact3, Dad1, Dag1, Dagla, Daglb, Dalrd3, Dand5, Dap, Dap3, Dapk1, Dapk2, Dapk3, Dapp1, Dars1, Dars2, Daxx, Dazap1, Dazap2, Dbf4, Dbi, Dbil5, Dbn1, Dbndd1, Dbndd2,
Dbnl, Dbp, Dbr1, Dbt, Dcaf1, Dcaf10, Dcaf11, Dcaf12, Dcaf13, Dcaf15, Dcaf17, Dcaf4, Dcaf5, Dcaf6, Dcaf7, Dcaf8, Dcakd, Dcbld1, Dcbld2, Dcc, Dcdc2a, Dcdc2b, Dck, Dclk1, Dclk2,
Dclre1a, Dclre1b, Dclre1c, Dcn, Dcp1a, Dcp1b, Dcp2, Dcph1, Dcps, Dcst1, Dctd, Dctn1, Dctn2, Dctn3, Dctn4, Dctn5, Dctn6, Dctpp1, Dcun1d1, Dcun1d2, Dcun1d3, Dcun1d4, Dcun1d5, Dcxr, Dda1,
Ddah2, Ddb1, Ddb2, Ddc, Ddhd1, Ddhd2, Ddi2, Ddias, Ddit3, Ddit4, Ddit4l, Ddost, Ddr1, Ddr2, Ddrgk1, Ddt, Ddx1, Ddx10, Ddx11, Ddx17, Ddx18, Ddx19a, Ddx19b, Ddx20, Ddx21,
Ddx23, Ddx24, Ddx25, Ddx27, Ddx31, Ddx39a, Ddx39b, Ddx3x, Ddx3y, Ddx41, Ddx42, Ddx43, Ddx46, Ddx47, Ddx49, Ddx50, Ddx51, Ddx52, Ddx54, Ddx55, Ddx56, Ddx59, Ddx6, Ddx60, Deaf1,
Decr1, Decr2, Dedd, Dedd2, Def6, Def8, Defb30, Defb36, Defb42, Degs1, Degs2, Dek, Dele1, Dennd10, Dennd11, Dennd1a, Dennd1b, Dennd1c, Dennd2a, Dennd2b, Dennd2c, Dennd3, Dennd4a, Dennd4b, Dennd4c,
Dennd5a, Dennd5b, Dennd6a, Dennd6b, Denr, Depdc1a, Depdc1b, Depdc5, Depdc7, Depp1, Deptor, Dera, Derl1, Derl2, Derl3, Derpc, Des, Desi1, Desi2, Det1, Deup1, Dexi, Dffb, Dgat1, Dgat2,
Dgcr2, Dgcr6, Dgcr8, Dgka, Dgkd, Dgkg, Dgkh, Dgki, Dgkk, Dgkq, Dgkz, Dglucy, Dguok, Dhcr24, Dhcr7, Dhdds, Dhdh, Dhfr, Dhodh, Dhps, Dhrs1, Dhrs11, Dhrs13, Dhrs3, Dhrs4,
Dhrs7, Dhrs7b, Dhrs9, Dhx15, Dhx16, Dhx29, Dhx30, Dhx32, Dhx33, Dhx34, Dhx35, Dhx36, Dhx37, Dhx38, Dhx40, Dhx57, Dhx58, Dhx8, Dhx9, Diablo, Diaph1, Diaph2, Diaph3, Dicer1, Dido1,
Dimt1, Dio3, Dip2a, Dip2b, Dip2c, Dipk1a, Dipk1b, Dipk1c, Dipk2a, Diras2, Dis3, Dis3l, Dis3l2, Disc1, Disp1, Disp2, Disp3, Dixdc1, Dkc1, Dkk1, Dkk3, Dlat, Dlc1, Dld, Dlec1,
Dleu7, Dlg1, Dlg3, Dlg4, Dlg5, Dlgap1, Dlgap4, Dlgap5, Dll1, Dll3, Dll4, Dlst, Dlx1, Dlx2, Dlx3, Dlx4, Dlx6, Dmac1, Dmac2, Dmac2l, Dmap1, Dmbx1, Dmc1, Dmd, Dmpk,
Dmrt1, Dmrt2, Dmrt3, Dmrta2, Dmrtb1, Dmtf1, Dmtn, Dmwd, Dmxl1, Dmxl2, Dna2, Dnaaf1, Dnaaf10, Dnaaf19, Dnaaf3, Dnaaf4, Dnaaf5, Dnah1, Dnah11, Dnah14, Dnah2, Dnah6, Dnah9, Dnai1, Dnai3,
Dnai4, Dnai7, Dnaja1, Dnaja2, Dnaja3, Dnaja4, Dnajb1, Dnajb11, Dnajb12, Dnajb14, Dnajb2, Dnajb4, Dnajb5, Dnajb6, Dnajb9, Dnajc1, Dnajc10, Dnajc11, Dnajc12, Dnajc13, Dnajc14, Dnajc15, Dnajc16, Dnajc17, Dnajc18,
Dnajc19, Dnajc2, Dnajc21, Dnajc22, Dnajc24, Dnajc25, Dnajc27, Dnajc28, Dnajc3, Dnajc30, Dnajc4, Dnajc5, Dnajc6, Dnajc7, Dnajc8, Dnajc9, Dnal1, Dnal4, Dnali1, Dnase1, Dnase1l1, Dnase2a, Dner, Dnhd1, Dnlz,
Dnm1, Dnm1l, Dnm2, Dnm3, Dnmt1, Dnmt3a, Dnmt3b, Dnmt3l, Dnpep, Dnph1, Dnttip1, Dnttip2, Doc2g, Dock1, Dock10, Dock11, Dock2, Dock3, Dock4, Dock5, Dock6, Dock7, Dock8, Dock9, Dohh,
Dok1, Dok2, Dok3, Dok4, Dok5, Dok6, Dok7, Dolk, Dolpp1, Donson, Dop1a, Dop1b, Dot1l, Dpagt1, Dpcd, Dpep2, Dpep3, Dpf1, Dpf2, Dpf3, Dph1, Dph2, Dph3, Dph5, Dph6,
Dph7, Dpm1, Dpm2, Dpm3, Dpp3, Dpp4, Dpp6, Dpp7, Dpp8, Dpp9, Dppa2, Dppa5a, Dpy19l1, Dpy19l3, Dpy19l4, Dpy30, Dpyd, Dpysl2, Dpysl3, Dpysl4, Dpysl5, Dr1, Dram1, Dram2, Drap1,
Draxin, Drc10, Drc11, Drc2, Drc3, Drc5, Drc8, Drg1, Drg2, Drosha, Dsc3, Dscc1, Dsel, Dsg2, Dsn1, Dsp, Dst, Dstn, Dstyk, Dtd1, Dtd2, Dthd1, Dtl, Dtnb, Dtnbp1,
Dtwd1, Dtwd2, Dtx1, Dtx2, Dtx3, Dtx3l, Dtx4, Dtymk, Duox2, Duoxa1, Duoxa2, Dus1l, Dus2, Dus3l, Dus4l, Dusp1, Dusp10, Dusp11, Dusp12, Dusp13, Dusp14, Dusp15, Dusp16, Dusp18, Dusp19,
Dusp2, Dusp22, Dusp23, Dusp26, Dusp28, Dusp3, Dusp4, Dusp5, Dusp6, Dusp7, Dusp8, Dusp9, Dut, Dux, Duxf3, Dvl1, Dvl2, Dvl3, Dxo, Dym, Dync1h1, Dync1i1, Dync1i2, Dync1li1, Dync1li2,
Dync2h1, Dync2i1, Dync2li1, Dynll1, Dynll2, Dynlrb1, Dynlrb2, Dynlt1, Dynlt2b, Dynlt4, Dyrk1a, Dyrk1b, Dyrk2, Dyrk3, Dysf, Dzank1, Dzip1, Dzip1l, Dzip3, E030018B13Rik, E030030I06Rik, E130114P18Rik, E130116L18Rik, E130208F15Rik, E2f1
